MP_SMALL_OPTIC_NERVE
Mus musculus, MSigDB 2026.2.Mm, Mammalian Phenotype Ontology

decreased size of the second cranial nerve which is responsible for conveying visual information from the retina to the brain; it extends from the retina to the optic chiasma where part of its fibers become the optic tract and cross to the opposite side and pass to the geniculate bodies

Exact source: MP:0020342

Members (23):
Atoh7, Bbs4, Col4a1, Elp1, Fkrp, Gnpat, Kif14, Mettl23, Ndufs4, Pou4f2, Prkab1, Prss56, Pxdn, Rpl24, Rundc1, Rybp, Sh3pxd2b, Slc25a46, Smoc1, Sox2, Taco1, Tmem107, Trp53
